MP_ABNORMAL_SPONGIOTROPHOBLAST_CELL_MORPHOLOGY
Mus musculus, MSigDB 2026.2.Mm, Mammalian Phenotype Ontology

any structural anomaly of a trophoblast cell that arises in the junctional zone of the placenta

Exact source: MP:0008959

Members (15):
- Nipbl (NIPBL cohesin loading factor)
- Tlk2 (tousled-like kinase 2 (Arabidopsis))
- Ddx3x (DEAD box helicase 3, X-linked)
- Ncoa6 (nuclear receptor coactivator 6)
- Hand1 (heart and neural crest derivatives expressed 1)
- Ldoc1 (regulator of NFKB signaling)
- Pcgf6 (polycomb group ring finger 6)
- Alkbh1 (alkB homolog 1, histone H2A dioxygenase)
- Sp3 (trans-acting transcription factor 3)
- Socs3 (suppressor of cytokine signaling 3)
- Hdac8 (histone deacetylase 8)
- Mecr (mitochondrial trans-2-enoyl-CoA reductase)
- Elavl1 (ELAV like RNA binding protein 1)
- Ascl2 (achaete-scute family bHLH transcription factor 2)
- Peg10 (paternally expressed 10)
